Gene set: NCI-H820
Species: Homo sapiens
Database: Harmonizome dataset Klijn et al., Nat. Biotechnol., 2015 Cell Line Gene CNV Profiles
Description: disease: papillary adenocarci- noma (lung primary) (Cell Line Ontology, CLO_0008119)
Set type: cell line
Association: gene-cell line associations by copy number variation of gene across cell lines
Measurement: copy number variation by microarray

High copy number (1644):
ZNF114 TRAPPC6A ZNF836 BCL3 ASXL1 SNRPD2 MARK4 PSG6 PSG7 BSPH1 ZSWIM9 RELB LOC388553 FBXO46 CLASRP MYPOP GP6 NOL4L MIR1825 CABP5 TM9SF4 PLA2G4C CEACAM19 CEACAM16 LIG1
CARD8 IRF2BP1 ZNF534 GEMIN7 ZNF296 PSG11 PPP1R37 NKPD1 SYMPK DMWD POFUT1 RDH13 ZNF480 BLOC1S3 ZNF766 NOVA2 ZNF610 CARD8-AS1 ZNF880 CBLC CLPTM1 ELSPBP1 ZNF808 QPCTL FOXA3
NANOS2 RSPH6A PLAGL2 SIX5 DMPK CKM ZNF578 TSPYL3 PPP2R1A EXOC3L2 MIR643 BCAM ZNF528 GLRA3 KIF3B IGSF23 LOC149950 MIR4531 PVR C20orf203 HCK RTN4RL1 C19orf33 SPINT2 CCM2L
RPA1 ODAD1 GRWD1 SYNGR4 GRIN2D ERCC2 FOSB KCNJ14 HPGD ERCC1 POLR1G KDELR1 EMP3 TMEM143 KLC3 CYTH2 LMTK3 MIR4276 DPH1 PPP1R13L OVCA2 SNAR-C3 SNAR-A3 SNAR-A2 SNAR-A12
SNAR-C5 SNAR-C4 SNAR-C1 SNAR-C2 SNAR-A1 SNAR-A13 FUT2 IZUMO1 RASIP1 MAMSTR NECTIN2 CEP44 FUT1 FGF21 BCAT2 SACK1E RPL18 FAT1 DBP SPHK2 CA11 FUT2BP NTN5 SULT2B1 SPACA4
HSD17B14 XKR7 TLR3 FAM149A MTNR1A CYP4V2 LOC339975 LOC100506272 KLKB1 F11 F11-AS1 ZFP42 FLJ38576 ZNF616 FPR1 ZNF841 ZNF432 FPR2 ZNF614 ZNF350 ZNF649 ZNF613 ZNF577 FPR3 ZNF615
PDRG1 SMYD4 MIR3183 SLC43A2 WDR81 SERPINF1 SERPINF2 MIR22HG MIR22 TLCD2 RILP SCARF1 PRPF8 PITPNA YIF1B PITPNA-AS1 INPP5K MYO1C ABR CCDC8 PNMA8A CYP2B6 ASB5 SPATA4 TMEM190
IL11 COX6B2 GARIN5B MIR212 MIR132 HIC1 ADAM29 WDR17 PNMA8B IRF2 ACSL1 SLED1 DCTD LOC391722 LOC728175 LOC731424 ENPP6 CLDN24 CDKN2AIP MIR3945 CIBAR1P2 WWC2-AS2 CLDN22 LOC389247 ING2
STOX2 WWC2 TENM3 LINC00290 CENPU PRIMPOL CASP3 HAS1 TRAPPC11 RWDD4 SPCS3 MGC45800 EPS8L1 SMG6 HELT LINC01093 MIR4455 ANKRD27 RGS9BP PDCD5 SORBS2 PDLIM3 CCDC110 CFAP96 UFSP2
ANKRD37 SNX25 CFAP97 LRP2BP SLC25A4 VSTM1 OSCAR TARM1 CACNG6 NDUFA3 TFPT MIR935 PRPF31 CNOT3 TMC4 LENG1 IQANK1 MAPK15 CCDC166 TMEM238 KIR3DX1 ZNF707 MIR4664 LINC02878 ZNF623
SACK1H NRBP2 TIGD5 PYCR3 GFUS EEF1D SCRIB MIR937 PUF60 CRK AGA YWHAE TRARG1 BHLHA9 MIR1305 TSNARE1 LINC01098 PPP1R14A APOC1 APOE APOC1P1 APOC4-APOC2 APOC4 TOMM40 APOC2
MBOAT7 CACNG8 NEIL3 GPM6A CEACAM18 SIGLEC12 ZNF175 SIGLEC6 LOC339352 LINC01530 SIGLEC5 CCNP AKT2 MIR641 MIR99B MIRLET7E MIR125A SPACA6 ADGRB1 PLEC NUDT19 TDRD12 SIGLEC14 TTC9B MAP3K10
TNS3 INMT TOP1MT VEGFC GCK MIR661 VXN AEBP1 MIR4649 POLD2 MYL7 ZNF225 LOC100379224 ZNF284 ZNF223 ZNF224 NAPRT PSMA2 C7orf25 MRPL32 ZNF222 ZNF234 CATSPERG SPRED3 PSMD8
GGN TSLIG3C ZNF230 ZNF155 ZNF45 ZNF221 POLM PGAM2 DBNL ZNF226 ZNF227 LRRC24 LRRC14 RECQL4 ZNF404 ARHGAP39 LOC100505715 C8orf82 TTLL9 ITPRID1 LY6S-AS1 GPT PPP1R16A SLC33A2 ZNF701
ZNF780B ZNF780A GSDMD ZNF546 MROH6 YKT6 GMFG LRFN1 PAF1 ZNF283 MED29 PLEKHG2 SAMD4B RPS16 MIR4530 ZFP36 SUPT5H IFNL1 IFNL2 PSMC4 NEUROD6 MIR4472-1 LINC00051 PPP1R17 ZC3H3
GPAA1 GRINA PARP10 OPLAH EXOSC4 CYC1 SHARPIN MAF1 SMPD5 SPATC1 WDR97 KCNK6 JRK SEPTIN7P2 PRDM14 HGH1 RHPN1-AS1 ARC MAP4K1 RASGRP4 ZFP41 ADCY1 GPIHBP1 ZNF233 ZNF251
RPL8 ZNF34 ZNF235 DENND3 LOC100507316 ZNF696 GLI4 NPC1L1 NUDCD3 TIMM50 SELENOV DLL3 EID2 LGALS13 EID2B URGCP-MRPS24 URGCP FOXH1 KIFC2 MROH1 ZNF517 LOC100130027 RASA4CP SPDYE1 LINC00957
UBE2D4 POLR2J4 LY6E GDF6 COPS5 SNHG6 SNORD87 CSPP1 PPP1R42 TCF24 ARFGEF1 MCMDC2 VCPIP1 ZNF137P C8orf44 ZNF83 PTTG3P MYBL1 MRPS24 RHPN1 LYPD5 HSF1 MAFA MIR1302-7 LOC100129596
BOP1 FRG2 DGAT1 C8orf44-SGK3 SCX SLC45A4 MTERF3 KCNN4 IRGC SMG9 UQCRB UGT2B17 NCOA2 SGK3 OGDH TMED4 DDX56 CAMK2B HECW1-IT1 EIF3K ACTN4 SYPL1 CAPN12 LGALS4 LY6E-DT
PTDSS1 LY6H SAP30 SCRG1 SLC39A4 TONSL ZFTRAF1 HMGB2 BLVRA FCGBP CATSPERQ MIR1234 CPSF1 FBXL6 SCRT1 MIR939 SLC52A2 ADCK5 VPS28 FBL DYRK1B LINC02902 MIR3943 GLOD4 DUX4L7
DUX4L6 DUX4L5 DUX4L4 DUX4L3 DUX4L2 DUX4L8 DUX4L1 FBXO8 DBIL5P HECW1 IGFBP3 SPEM2 GALNT7 SPEM1 LGALS7B LGALS7 NLGN2 GEMIN4 MRM3 IGFBP1 CYP11B2 SPEF2 SDCBPP2 MATN2 MIR548T
TRAPPC9 VPS41 SARS2 CCER2 RINL ECH1 SIRT2 NFKBIB HNRNPL PAIP1 C5orf34 MRPS12 EEPD1 FLJ20712 ZNF7 HAND2 MAP9 ZNF733P LOC100287704 PKD1L1 LEUTX CLC COMMD5 LGALS14 PSCA
TSPYL5 RPL30 SNORA72 HUS1 USO1 SEPTIN7 DDX60 LINC00616 COA1 LRBA SNX10 SLC7A11-AS1 IFNL3 SYCN NCCRP1 RAMP3 PAK4 PKD1L1-AS1 LOC100131910 GALNTL6 LOC100506725 NUP54 ART3 TMEM267 CCL28
SLC7A11 TERF1 CHRAC1 HAND2-AS1 CFAP144P1 CTSO TDO2 LINC00525 ASIC5 LGALS16 LOC100129935 ZNF250 SNORA9 CCM2 SNHG15 SLC26A3 SBSPON MIR548AH MIR4450 STK17A MAB21L2 LGALS17A ERICH5 SUN3 RPS3A
SNORD73A PURB MIR4657 TLCD3A LINC00265 LSM5 LOC100506107 PPEF2 HMGCS1 MYO1G NPY2R SLURP1 THEM6 LOC100506122 LOC100506895 ZNF277 RALA LHFPL3-AS1 LYPD2 ZNF16 KMT5C LOC100130673 SH3D19 AOAH TMEM256
C7orf57 UPP1 TMEM256-PLSCR3 PLSCR3 MIR3147 RIDA SCARB2 LOC100506558 DDX60L LYNX1 SDAD1 LY6D CXCL9 CXCL10 NAAA CXCL11 HERPUD2 IKZF1 ZMIZ2 GUCY1A1 LOC100288181 JPH1 LY6K AOAH-IT1 LHFPL3-AS2
SRPK2 GML HSP90AA6P LOC100288310 LOC100507639 PPIA TLL1 SNORA5A SNORA5C SNORA5B H2AZ2 DDC-AS1 DDC KCNK9 AVL9 FASTKD4 LOC100128364 LOC100500773 BBS9 LOC100506085 LOC284395 AADAT TNK1 YAE1 CPQ
LINC00499 PLRG1 FRG1 FGB C4orf51 DPY19L1P1 LINC01300 NEK1 ACP7 LAPTM4B CYP11B1 LOC646999 AGO2 LRRC47 C19orf47 KMT2E-AS1 GUCY1B1 FBXO17 CEP104 PALLD TTC29 LINC01004 MIR550A2 MIR550B2 ZNRF2P1
CBLL1 FBXO27 FBXW7 CXCL13 LOC401357 SH3RF1 NACAD FGA KMT2E FGG LINC00997 TRAM1 COL22A1 TIMM22 MFAP3L PP13004 DCHS2 ELMOD2 MGAT4D UCP1 ANXA10 MPLKIP CLGN SCOC FIGNL1
PRDM16 NT5C3A RP9 SMAD1 GUSBP10 SEPTIN11 ANAPC10 OTUD4 CLCN3 INPP4B ABCE1 TBC1D9 RNF150 SETD7 AMPH LINC01095 CCNI CCNG2 PLEKHF1 LSM6 ANLN LOC345051 FLJ39080 MATCAP2 HPF1
DLG4 ZNF827 POP1 SLC2A4 NOCT ELF2 MIR2052 MIR324 CBR4 KCNS2 MMAA PHF23 DVL2 ACADVL ELP5 CTDNEP1 GABARAP CLDN7 GPS2 LOC100287294 LOC100130849 SMIM1 ZNF479 MIR4283-1 NEURL4
MTDH LOC100130876 ASGR1 LOC286190 EIF5A FKBP9 CDK13 SPOCK3 SPMIP7 LOC100131826 SLC10A7 POU4F2 GRIA2 MAML3 TMEM144 LOC646890 PCDH18 USP38 SLC26A4 YBX2 LRAT TRIM2 MND1 NXN NR3C2
LOC100505685 LOC340017 BCAP29 RDH10 RPL7 VPS53 GASK1B SLC26A4-AS1 SDC2 SLEAR SCOC-AS1 C19orf12 CCNE1 NOAZFP SOWAHB MROH5 LINC01134 IL15 LOC100507388 FSTL5 TRIML1 TP53INP1 RP9P MRPS28 NDUFC1
NAA15 TPD52 RAB33B BTC NME8 SMIM31 DUS4L GPR141 KBTBD2 DFFB C1orf174 RBM46 ZPBP UBE2W PRSS48 ANXA2P1 MGST2 LY96 MGARP SFRP4 TMEM70 ELOC RAP1GAP2 STAU2-AS1 C8orf33
XKR9 CFAP418-AS1 CCDC27 MIR3140 IMPA1 SLC10A5 MARCHF1 ZFAND1 HEY1 PDGFC NDUFAF6 GLRB MIR548G OR1D5 URI1 LINC01060 ABCA13 LOC100506538 MIR4251 GK3 PI15 MIR3150B LOC286149 MIR3150A KLHL2
LACTB2 TRIM60 TMEM192 TRIML2 LIAT1 NCALD PLEKHF2 OR3A4P OR1D2 GRM5-AS1 PRMT9 FHIP1A TMEM154 MIR4453HG MIR4453 TKTL2 TMA16 TRPV3 TRPV1 GDAP1 LINC01298 CPE POM121L12 ARFIP1 ZNF252P-AS1
RSPO2 SRR ZNF706 APELA METTL16 CIBAR1-DT ZNF252P ARHGAP10 GYPE LOC284009 MIR3139 NACA4P OR1G1 ASGR2 CHMP4C STAU2 GFOD3P GYPB GEM LOC100288728 GPR20 DDX11-AS1 GAB1 CFAP418 LOC100505784
GATB MIR578 RUNX1T1 LOC100130301 MSMO1 OR1A2 TSPAN11 FAM135B TRIM61 TMED10P1 TMEM184C OR3A1 HHIP HSP90AA4P TP73 ADCYAP1R1 OR3A2 NPY1R NAF1 SGSM2 MNT OR3A3 OR1E1 FHDC1 NPY5R
PTP4A3 CDC14C LINC02906 MIR4454 CTTNBP2 TIGD4 AREG PDP1 MIR378D2 SNORD91B SNORD91A TSR1 MIR5681A MIR5681B TMEM131L ANP32CP MIR4799 LINC01511 SPMIP2 FNIP2 CLPTM1L NDUFS6 MRPL36 ACAP1 IL7
MIR3688-1 MIR3688-2 CDH17 FREM3 MTMR12 MIR1253 PRDM16-DT OR1A1 LINC01346 SHPK ETFDH ACTRT2 C4orf46 OR1D4 PPID ZNF704 EDNRA RPH3AL FLJ45872 PARM1 SHROOM3 SMARCA5-AS1 SMARCA5 GUSBP5 DDX11
DGKQ RXFP1 KCTD11 TMEM95 SFRP2 FLJ46284 OR1E2 IDUA SLC26A1 FGFRL1 FAM218A ZNF716 MLPH TRIQK NIPAL2 ARHGEF16 POU6F2 SNX16 PKIA LOC100506388 AMN1 ZC2HC1A FGD4 FABP5 RAPGEF2
MEGF6 SPATA22 PAG1 GYPA CLUH HHIP-AS1 MIR4457 H3-5 ESRP1 EIF3E DCLK2 FAM193A EREG EXOSC10 TNIP2 RNF175 RNF207 ICMT SRM MASP2 TLR2 LOC285423 SH3BP2 PTK2 PHOX2B
CFTR FABP12 LOC286094 CTNS RESF1 FABP9 PMP2 PAFAH1B1 FABP4 ASPA TTC34 FLJ13224 SINHCAF RELN BAALC EMC2 BEND4 CXCL1 CAMTA1 PF4V1 WRAP73 TPRG1L ETFBKMT LOC100288748 DENND5B
SLC6A3 DENND5B-AS1 RAD54B TERT DNM1L STK3 ICMT-DT HES3 MTOR SLC30A9 DCAF4L1 CRISPLD1 KHDRBS3 TMEM33 RPL22 ATP8A1 LRP12 GPR153 SLF2 ASZ1 FKBP9P1 SHISA3 CCNE2 STMN2 SYBU
UBIAD1 ANGPTL7 MTOR-AS1 FLJ45248 ST7-OT3 MIR151A LOC100509445 LINC01019 VIRMA VWC2 TWNK DPYS LZTS2 MRPL43 MIR3151 MIR5708 YARS2 BAALC-AS1 FSBP UBE2QL1 LOC100129104 TG MED10 CUX2 GRHL2
EMC6 TAX1BP3 LINC02145 LOC284661 EBAG9 CXCL6 MIR551A PEX10 CXCL8 RER1 OSR2 H6PD ANKRD7 SEMA4G DCSTAMP LOC100130071 OVOS2P ACOT7 KLF10 RAB17 AZIN1 PGM2 LIMCH1 TBC1D1 TARDBP
LSM8 ST7-AS2 MIR548A3 ZBTB10 LOC100506489 BICD1 CASZ1 BAALC-AS2 DPY19L4 NPHP4 PKP2 SFXN3 PDZD7 LINC00941 MIR608 PPP1R3C DECR1 WNT2 CALB1 TNKS2-DT VPS13B LOC100506753 PABPC1 ZFAT SLA
RBM47 MIR4802 CAV2 YWHAZ NBN INTS8 ST3GAL1 ZFAT-AS1 PRLH CPA6 RELL1 SLC6A18 PDS5A ATP6V1C1 CLSTN1 ST7 MIR5680 KAZALD1 MIR875 MIR599 MMEL1 APBB2 EFR3A PRXL2B PIK3CD
CAV1 CORIN CHD5 CIROZ HES2 FZD6 DOC2B LOC100506371 OSGIN2 MIR34A HPYR1 IRX4 GPR157 NFXL1 CNGA1 CCN4 DTHD1 SNX31 NDRG1 LPCAT1 RBM12B LOC100506504 CIBAR1 FP6628 OCIAD2
SLC26A7 MORN1 FAAP20 RERE TMEM67 MIR4689 RRM2B LOC100129534 TMEM240 ZHX2 SSU72 MIR4661 ATAD3A TENT4A UCHL1 AJAP1 NWD2 CHRNA9 LOC115110 TNFRSF14 NSUN7 ATAD3B HES5 PRKCZ PANK4
SH2B3 ANGPT1 CFAP74 MIR4252 RBM12B-AS1 ESPN UBR5 ST7-AS1 ST7-OT4 GABRD PLEKHG5 CWH43 PKHD1L1 LOC100506858 LIFR POLR2K LOC727721 LRRC69 ZAR1 SLC10A4 PER3 OC90 VAMP3 ATAD3C FRYL
PGCKA1 RFC1 MIR1255B1 SLC6A19 SPSB1 COX6C ANKRD46 KLHL21 PTTG2 KCNAB2 LOC100129476 DFFA CORT CENPS-CORT CENPS FBXO43 PEX14 SPAG1 PHF13 TAS1R1 ZBTB48 KLF3-AS1 SLC2A5 TMEM52 UTS2
CALML6 SEC24A ENO1-AS1 OCIAD1 ENO1 TES EGFR-AS1 NOL9 KLHL5 MDFIC WDR19 CAPZA2 CTHRC1 MET SKI RNF19A TNFRSF25 NIPAL1 AURKAIP1 LOC148413 MRPL20 CCNL2 MIR4277 EGFR TMEM156
LOC100506633 PIK3CD-AS1 INTS11 MXRA8 VWA1 ANKRD65 TMEM278 SMIM14 THAP3 EYA1 PHETA1 SDHAP3 DNAJC11 FAM114A1 LOC728613 LOC645010 UGDH-AS1 EGFLAM FNDC10 TLR10 TLR1 TLR6 MIR574 MIR5591 MIB2
DVL1 MMP23B HHLA1 ODF1 KCNQ3 LOC401127 MIR3650 LIFR-AS1 RIPK2 LNX1 SLC2A7 KLF3 SLC25A32 PIP4P2 SLC25A33 TMEM201 MIR4801 RGS22 CAMLG DNAAF11 SLC45A1 PLCH2 OTUD6B-AS1 OTUD6B CDK11A
ACAP3 ATXN2 LNX1-AS1 EGFLAM-AS2 C8orf88 SAMD11 SLAIN2 PUSL1 TAS1R3 CPTP MIR1273A UBE2K KIT SEC61G MIR4417 CTNNBIP1 CA6 HNF4G KLB PLEKHN1 NOC2L TXK SLC35E2A UBE2J2 UGDH
PGD MMP23A RPL9 TFEC KCNV1 MIR4471 SCNN1D LOC100287934 LOC100132287 OR4F29 FAM87B WASH7P LOC100288069 MTND2P28 LOC100133331 LOC729737 OR4F16 OR4F5 DDX11L1 MIR1302-2 LOC100653296 FAM138A KIF1B B3GALT6 LIAS
LINC01018 LOC100505887 NADK GIT2 KLHL17 PHF20L1 DCAF13 CDK11B GNB1 UBE4B TCHP OXR1 ERRFI1 LOC100506022 SDF4 LOC100508329 C12orf76 ANKRD13A TNFRSF9 TEC C1QTNF12 PARK7 LZIC SAR1B WSCD2
TMEM71 NMNAT1 DRC3 RPL21P44 BRAP LNX1-AS2 ACAD10 LINC00115 SLC35E2B IFT81 LOC100130417 RIMS2 MIR5697 MIR30B MIR30D ALDH2 VHRT ATPAF2 EGFLAM-AS4 ADD1 RBP7 ABRA DERL1 TRHR PPTC7
TCTN1 MIR1273D MYL2 RAD9B PDGFRA GLTP GSX2 ROPN1L MIR4278 ATP2A2 VSTM2A-OT1 LINC01128 MYO1H PERM1 TNFRSF4 LOC284600 GID4 ADAMTS16 ENY2 PPP1CC KLHL38 LINC01020 ASAP1 ISG15 VPS29
FER1L6-AS1 HVCN1 NUDCD1 FER1L6 TNFRSF18 ANAPC7 GPN3 FAM216A ARPC3 RNF212 CCDC63 CHIC2 DRG2 ZFPM2 VSTM2A ANKRD33B PROCA1 HES4 CGB1 CGB2 SNAR-G1 SNAR-G2 CGB8 CGB7 C6
CGB5 SNORD4B SNORD4A TLCD1 SNORD42B SNORD42A RPL23A RAB34 MAPKAPK5-AS1 SDF2 PTPN11 ENPP2 SUPT6H FAM41C MYO15A SACK1A CDH6 TTLL10 HECTD4 ASAP1-IT1 GIPR TMEM74 SACK1A-AS1 TRAFD1 C8orf76
MIR4663 ADCY8 FTL BAX GYS1 GRAP NAA25 DHDH AGRN TMPO NPR3 PLCXD3 KCTD10 CMBL RETREG1 ABHD17B CGB3 LHB RUVBL2 TMEM114 MAPKAPK5 RPL6 BASP1-AS1 MARCHF6 ZFR
MTSS1 C9orf85 CEMIP2 UBE3B NOP53 SNORD23 OXCT1 RIMOC1 SLC25A3 TPCN1 RITA1 DRC10 SLC8B1 PTGER4 FLII SNORA53 NEK8 EHD2 FBXO4 TMEM116 MIR3657 ERP29 SDS PLBD2 TTC33
PDZD2 KCNA7 SNRNP70 ZFAND5 GHR NTF4 DISP3 ASAP1-IT2 ADCY2 LINC00534 JADE2 ADAM1A ACACB FOXN4 AMACR EXT1 TMPO-AS1 LOC643770 SNORD3B-1 SNORD3B-2 LOC79999 GRAPL SNORD3D SNORD3A SNORD3C
LOC388436 ANXA13 FAM47E SMCR8 ZHX1-C8orf76 DDX54 LOC100130744 TTLL10-AS1 TMC1 ALKBH5 LLGL1 PRKAA1 SLC45A2 RPL37 SNORD72 LOC100506548 CTNND2 TOP3A RXFP3
